frizzled binding
Mus musculus, Gene Ontology annotations

Binding to a frizzled (fz) receptor.

Identifier: GO:0005109
Synonyms: fz binding
Parent terms: is a G protein-coupled receptor binding
Aspect: molecular function
Evidence codes: IBA biological aspect of ancestor; IDA direct assay; IEA electronic annotation; IPI physical interaction; ISO sequence orthology; ISS sequence or structural similarity

Genes annotated directly (15):
- Ccdc88c (coiled-coil domain containing 88C): enables, ISS; IEA; ISO
- Cthrc1 (collagen triple helix repeat containing 1): enables, IPI with Fzd3 (has input Fzd3) PMID:18606138; IPI with Fzd6 (has input Fzd6) PMID:18606138; IPI with Fzd5 (has input Fzd5) PMID:18606138
- Dvl2 (dishevelled segment polarity protein 2): enables, IPI with UniProtKB:Q9ULV1 PMID:20802536; IBA; IEA; ISO
- Gopc (golgi associated PDZ and coiled-coil motif containing): enables, IPI with Fzd8 PMID:11520064; IPI with Fzd5 PMID:11520064
- Magi3 (membrane associated guanylate kinase, WW and PDZ domain containing 3): enables, IPI with Fzd7 (has input Fzd7) PMID:15195140; IPI with Fzd4 (has input Fzd4) PMID:15195140
- Ndp (Norrie disease (pseudoglioma) (human)): enables, IPI with Fzd4 PMID:15035989; IBA; IEA; ISO
- Ror2 (receptor tyrosine kinase-like orphan receptor 2): enables, IPI with Fzd2 PMID:12839624; IPI with Fzd6 (has input Fzd6) PMID:18606138
- Rspo3 (R-spondin 3): enables, IPI with Fzd8 (has input Fzd8) PMID:16543246; IBA
- Ryk (receptor-like tyrosine kinase): enables, IPI with Fzd8 PMID:15454084
- Tmed2 (transmembrane p24 trafficking protein 2): enables, IPI with Fzd2 (has input Fzd2) PMID:35353806
- Wnt3a (WNT family member 3A): enables, IPI with Fzd6 (has input Fzd6) PMID:18606138; IDA (has input Fzd2) PMID:19910923; IBA
- Wnt4 (WNT family member 4): enables, IPI with Fzd6 PMID:15265686; IBA
- Wnt5a (WNT family member 5A): enables, IPI with UniProtKB:Q9UP38 PMID:10557084; IDA (has input Fzd2) PMID:10893270; IDA (has input Fzd2) PMID:19910923; IBA; 2 more
- Wnt7a (WNT family member 7A): enables, IPI with Fzd7 (has input Fzd7) PMID:19497282; IBA; ISO; IEA
- Wnt7b (WNT family member 7B): enables, IPI with Fzd1 (has input Fzd1) PMID:15923619; IPI with Fzd4 (has input Fzd4) PMID:15923619; IPI with Fzd10 (has input Fzd10) PMID:15923619; IPI with Fzd4 (has input Fzd4) PMID:16163358; 1 more

Genes annotated directly: enables, IBA (12):
Wnt2b Wnt8a Wnt10b Wnt5b Wnt8b Wnt9b Wnt6 Wnt11 Wnt16 Wnt1 Wnt9a Wnt10a

Genes annotated directly: enables, IBA; IEA; ISO (7):
Wnt3, Znrf3, Bambi, Wnt2, Dvl1, Dvl3, Rnf43

Genes annotated directly: enables, ISO (4):
- App (amyloid beta precursor protein)
- Dlg4 (discs large MAGUK scaffold protein 4)
- Fzd7 (frizzled class receptor 7)
- Lrp6 (low density lipoprotein receptor-related protein 6)

Genes annotated directly: enables, IEA; ISO (4):
- Fzd1 (frizzled class receptor 1)
- Myoc (myocilin)
- Sdcbp (syndecan binding protein)
- Sfrp1 (secreted frizzled-related protein 1)
